Organism: Schizosaccharomyces pombe
Source: Gene Ontology annotations
Aspect: cellular component
Evidence codes: IBA biological aspect of ancestor; IEA electronic annotation

Genes annotated directly (2):
- rev3: part of, IEA; IBA
- rev7: part of, IBA

GO term: zeta DNA polymerase complex
A heterodimeric DNA polymerase complex that catalyzes error-prone DNA synthesis in contexts such as translesion synthesis and double-stranded break repair. First characterized in Saccharomyces, in which the subunits are Rev3p and Rev7p; a third protein, Rev1p, is often associated with the polymerase dimer.
Identifier: GO:0016035
Parent terms: is a DNA polymerase complex
